Disease: B-cell lymphoma
Species: Mus musculus
Database: Alliance of Genome Resources disease annotations
Description: A non-Hodgkin lymphoma that has material basis in B cells.
Identifier: DOID:707
Synonyms: B-cell lymphocytic neoplasm; B-cell lymphomas; B-Cell Non-Hodgkin Lymphoma, Somatic; B-cell non-Hodgkins lymphoma
Parent terms: is a non-Hodgkin lymphoma; is a leukocyte disease
Child terms with annotated genes: mantle cell lymphoma (7); marginal zone lymphoma (7); follicular lymphoma (12); lymphoplasmacytic lymphoma (7); B-lymphoblastic leukemia/lymphoma (66); large B-cell lymphoma (28); mature B-cell neoplasm (125)
Evidence codes: IEA electronic annotation; TAS traceable author statement

Associated genes (13):
- Abcg2 (ATP binding cassette subfamily G member 2 (Junior blood group)): implicated via orthology, IEA based on ABCG2 (Hsa)
- Abcg3 (ATP binding cassette subfamily G member 3): implicated via orthology, IEA based on ABCG2 (Hsa)
- Aicda (activation-induced cytidine deaminase): marker via orthology, IEA based on AICDA (Hsa)
- Bcl6 (B cell leukemia/lymphoma 6): implicated via orthology, IEA based on BCL6 (Hsa)
- Brd2 (bromodomain containing 2): implicated via orthology, IEA based on BRD2 (Hsa)
- Btk (Bruton agammaglobulinemia tyrosine kinase): implicated via orthology, IEA based on BTK (Hsa)
- Cd40 (CD40 antigen): implicated via orthology, IEA based on CD40 (Hsa)
- Ezh2 (enhancer of zeste 2 polycomb repressive complex 2 subunit): implicated, TAS (Ezh2<tm1.1Nesh>) PMID:27135738 | implicated via orthology, IEA based on EZH2 (Hsa)
- Il21r (interleukin 21 receptor): implicated via orthology, IEA based on IL21R (Hsa)
- Lgals1 (lectin, galactose binding, soluble 1): marker via orthology, IEA based on Lgals1 (Rno)
- Nfatc2 (nuclear factor of activated T cells, cytoplasmic, calcineurin dependent 2): implicated via orthology, IEA based on NFATC2 (Hsa)
- Sdc1 (syndecan 1): marker via orthology, IEA based on SDC1 (Hsa)
- Tfrc (transferrin receptor): implicated via orthology, IEA based on TFRC (Hsa)

Further genes annotated to more specific terms (175):
Abl1, Ace, Akr1c12, Akr1c13, Akr1c14, Akr1c18, Akr1c19, Akr1c20, Akr1c21, Akr1c6, Akr1cl, Alb, Apoe, Atp6v1b1, Atp6v1b2, B2m, Bcl10, Bcl11a, Bcl2, Bcl2l10, Bcl2l2, Birc3, Calr, Card11, Cbl,
Cbx7, Ccdc50, Ccn1, Ccnd1, Ccnd2, Ccnd3, Cd22, Cd40lg, Cd46, Cd79b, Cd86, Cdkn2a, Cdkn2b, Cfhr1, Chi3l1, Ctla4, Cxcr4, Cyp1a1, Cyp2c29, Cyp2c37, Cyp2c38, Cyp2c39, Cyp2c50, Cyp2d10, Cyp2d11,
Cyp2d12, Cyp2d22, Cyp2d26, Cyp2d34, Cyp2d40, Cyp2d9, Cyp3a11, Cyp3a13, Cyp3a16, Cyp3a25, Cyp3a41a, Cyp3a41b, Cyp3a44, Cyp3a59, Dicer1, Dis3, Dkc1, Dnmt3b, Dsg2, Eng, Ephx1, Ercc1, Ercc2, Exosc2, F13a1,
F3, Fas, Fasl, Fcgr2b, Fcgr3, Fcgr4, Fgg, Flt3, Flt3l, Fto, Gnas, Gpx1, Gpx3, Gstm1, Gstm2, Gstm3, Gstm6, Gstp1, Gstp2, Gstp3, Gstt1, H19, H2-Aa, H2-Ab1, Hfe,
Hk1, Icam1, Ifng, Igf2r, Ikzf1, Il10, Il1a, Il1b, Il1rn, Il4ra, Il6, Irf4, Irf8, Kdsr, Kras, Lig4, Maf, Malt1, Mefv, Met, Mir155, Mir17, Mir23b, Mir320, Mki67,
Ms4a1, Mthfr, Mtr, Mtrr, Myb, Myc, Myd88, Nefh, Nfkbia, Nono, Notch2, Nox1, Nqo1, Nras, Pecam1, Pf4, Pml, Polr1g, Pon1, Pramel13, Prdm1, Ranbp2, Rarres1, Rbp1, Robo1,
Rragc, Rragd, Smurf2, Sod2, Sparc, Spp1, Stat5a, Tert, Tfpi, Tgfb1, Thbd, Tnf, Tnfrsf10b, Tnfrsf17, Tnfsf13, Trp53, Tyms, Vegfa, Vma21, Xdh, Xpo5, Xrcc1, Xrcc3, Xrcc4, Xrcc5
